Organism: Homo sapiens
Source: Gene Ontology annotations
Aspect: biological process
Evidence codes: IEA electronic annotation; ISS sequence or structural similarity

Genes annotated directly (1):
- SOX1 (SRY-box transcription factor 1): involved in, ISS; IEA

Further genes annotated to more specific terms (3):
DRD1 LHX6 DRD2

GO term: interneuron migration
The orderly movement of an interneuron from one site to another.
Identifier: GO:1904936
Synonyms: inter neuron migration; inter-neuron migration
Parent terms: is a neuron migration
Child terms with annotated genes: cerebral cortex GABAergic interneuron migration (3)
